Organism: Xenopus tropicalis
Source: Alliance of Genome Resources disease annotations
Evidence codes: IEA electronic annotation

Associated genes (1):
- uqcrq (ubiquinol-cytochrome c reductase complex III subunit VII): implicated via orthology, IEA based on UQCRQ (Hsa)

Disease: mitochondrial complex III deficiency nuclear type 4
A mitochondrial complex III deficiency that has material basis in homozygous mutation in the UQCRQ gene on chromosome 5q31.
Identifier: DOID:0080113
Synonyms: MC3DN4; UQCRQ-RELATED CONDITION
Parent terms: is a mitochondrial complex III deficiency
